Organism: Arabidopsis thaliana
Source: Plant Cistrome DAP-seq (O'Malley et al. 2016) (part 3 of 3)
Assay: DAP-seq on native, methylated leaf genomic DNA
Peaks: 19291
Target rule: peak summit from 1,000 bp upstream to 200 bp downstream of the gene start

Genes with a peak near their start, continued:
AT5G47800, AT5G47900, AT5G47920, AT5G47980, AT5G48020, AT5G48060, AT5G48130, AT5G48140, AT5G48175, AT5G48200, AT5G48220, AT5G48290, AT5G48385, AT5G48460, AT5G48465, AT5G48470, AT5G48490, AT5G48500, AT5G48515, AT5G48605, AT5G48630, AT5G48640, AT5G48650, AT5G48657, AT5G48660,
AT5G48680, AT5G48710, AT5G48750, AT5G48800, AT5G48860, AT5G48940, AT5G48970, AT5G48980, AT5G49015, AT5G49040, AT5G49050, AT5G49170, AT5G49215, AT5G49250, AT5G49260, AT5G49280, AT5G49320, AT5G49334, AT5G49350, AT5G49370, AT5G49380, AT5G49410, AT5G49440, AT5G49470, AT5G49530,
AT5G49580, AT5G49665, AT5G49680, AT5G49690, AT5G49700, AT5G49800, AT5G49850, AT5G49900, AT5G49960, AT5G50010, AT5G50011, AT5G50012, AT5G50040, AT5G50060, AT5G50070, AT5G50115, AT5G50120, AT5G50150, AT5G50220, AT5G50290, AT5G50310, AT5G50340, AT5G50345, AT5G50370, AT5G50410,
AT5G50780, AT5G50801, AT5G50860, AT5G50900, AT5G50915, AT5G51110, AT5G51190, AT5G51260, AT5G51270, AT5G51360, AT5G51410, AT5G51470, AT5G51490, AT5G51570, AT5G51590, AT5G51650, AT5G51795, AT5G51800, AT5G51880, AT5G51920, AT5G52010, AT5G52270, AT5G52280, AT5G52430, AT5G52660,
AT5G52700, AT5G52740, AT5G52750, AT5G52760, AT5G52840, AT5G52882, AT5G52940, AT5G53020, AT5G53030, AT5G53050, AT5G53140, AT5G53144, AT5G53205, AT5G53270, AT5G53410, AT5G53420, AT5G53451, AT5G53486, AT5G53500, AT5G53570, AT5G53680, AT5G53710, AT5G53720, AT5G53730, AT5G53740,
AT5G53750, AT5G53770, AT5G53780, AT5G53790, AT5G53800, AT5G53840, AT5G53880, AT5G53910, AT5G54067, AT5G54145, AT5G54210, AT5G54240, AT5G54400, AT5G54460, AT5G54580, AT5G54720, AT5G54865, AT5G54950, AT5G54980, AT5G55270, AT5G55430, AT5G55507, AT5G55530, AT5G55560, AT5G55620,
AT5G55660, AT5G55830, AT5G55856, AT5G55860, AT5G55950, AT5G56040, AT5G56050, AT5G56060, AT5G56075, AT5G56100, AT5G56120, AT5G56220, AT5G56240, AT5G56260, AT5G56365, AT5G56430, AT5G56440, AT5G56480, AT5G56530, AT5G56570, AT5G56590, AT5G56690, AT5G56745, AT5G56790, AT5G56810,
AT5G56880, AT5G56890, AT5G56920, AT5G56990, AT5G57010, AT5G57035, AT5G57040, AT5G57060, AT5G57130, AT5G57150, AT5G57210, AT5G57330, AT5G57410, AT5G57480, AT5G57500, AT5G57580, AT5G57710, AT5G57720, AT5G57730, AT5G57840, AT5G57860, AT5G57887, AT5G57910, AT5G58000, AT5G58120,
AT5G58150, AT5G58160, AT5G58340, AT5G58375, AT5G58410, AT5G58610, AT5G58640, AT5G58787, AT5G58900, AT5G58950, AT5G59000, AT5G59050, AT5G59055, AT5G59330, AT5G59360, AT5G59390, AT5G59460, AT5G59540, AT5G59700, AT5G59732, AT5G59770, AT5G59790, AT5G59830, AT5G59840, AT5G59940,
AT5G60142, AT5G60150, AT5G60190, AT5G60270, AT5G60400, AT5G60470, AT5G60553, AT5G60610, AT5G60630, AT5G60650, AT5G60680, AT5G60700, AT5G60710, AT5G60720, AT5G60730, AT5G60760, AT5G60820, AT5G60966, AT5G61120, AT5G61140, AT5G61190, AT5G61330, AT5G61412, AT5G61445, AT5G61520,
AT5G61530, AT5G61570, AT5G61680, AT5G61890, AT5G62080, AT5G62150, AT5G62260, AT5G62290, AT5G62560, AT5G62576, AT5G62620, AT5G62627, AT5G62660, AT5G62800, AT5G62820, AT5G62860, AT5G62890, AT5G62900, AT5G62910, AT5G62960, AT5G63020, AT5G63063, AT5G63135, AT5G63180, AT5G63220,
AT5G63230, AT5G63260, AT5G63410, AT5G63710, AT5G63905, AT5G63930, AT5G64030, AT5G64190, AT5G64220, AT5G64250, AT5G64320, AT5G64341, AT5G64342, AT5G64343, AT5G64600, AT5G64650, AT5G64710, AT5G64735, AT5G64950, AT5G65000, AT5G65005, AT5G65170, AT5G65250, AT5G65274, AT5G65300,
AT5G65490, AT5G65575, AT5G65590, AT5G65600, AT5G65660, AT5G65687, AT5G65920, AT5G65980, AT5G65990, AT5G66150, AT5G66220, AT5G66230, AT5G66370, AT5G66430, AT5G66440, AT5G66500, AT5G66550, AT5G66560, AT5G66580, AT5G66600, AT5G66607, AT5G66710, AT5G66815, AT5G66817, AT5G66820,
AT5G66930, AT5G66940, AT5G66950, AT5G67000, AT5G67090, AT5G67120, AT5G67140, AT5G67170, AT5G67200, AT5G67430, AT5G67460, AT5G67490, AT5G67550, AT5G67630, ATARD2, ATAUX2-11, ATB BETA, ATB' DELTA, ATBETAFRUCT4, ATBFRUCT1, ATBRXL2, ATC, ATCHX1, ATCHX8, ATCOAE,
ATCRT1, ATCS, ATCSA-1, ATCSLC08, ATCTH, ATDAD1, ATE1, ATE2F2, ATFP8, ATG18C, ATG18D, ATG18G, ATGP4, ATH1, ATHB-15, ATHB13, AtHB23, ATHM3, AtIPCS1, AtIPCS2, ATK2, ATK4, ATL15, ATL3, ATL4,
ATL4H, ATL5, ATL63, ATL9, ATLP-1, ATM, ATMAK3, ATMND1, ATMPK13, AtMYB103, ATMYC1, ATN, ATPK7, ATPMEPCRD, ATRX, ATRZ-1A, AtRZ-1b, ATS2, AtS40-3, ATSERAT3;1, ATSK12, ATSPS4F, ATTPS6, AtVEX1, ATX1,
AUG2, AUG3, AUG4, AUG6, AUG7, AUR1, AVA-P2, AVP1, AZG2, B120, B160, BAK1, BAM1, BAM2, BAM3, BAM4, BAP2, BARS1, BAS1, BBX12, BBX13, BBX14, BBX15, BBX16, BBX17,
BBX28, BBX30, BBX8, BCA3, BCAT7, BCE2, BEE2, BEH3, BEL10, BET10, BETA-OHASE 1, BETA-TIP, BETA-VPE, BGAL1, BGAL3, BGAL4, BGAL9, BGLU16, BGLU2, BGLU28, BGLU33, BGLU40, BGLU41, BGLU47, BGLU6,
BGLU7, BG_PPAP, bHLH104, bHLH121, BIK1, BKI1, BLH11, BLH5, BLH6, BLH7, BLI, BLT, BME3, BMY3, BNQ2, BNS, BOA, BOB1, BON2, BON3, BOP2, BOR1, BOU, BPA1, BPC2,
BPC3, BPM2, BPS2, BRC1, BRCC36B, BRG2, BRG3, BRH1, BRIZ1, BRL1, BRL2, BRL3, BRX-LIKE3, BRXL4, BSK11, BSK5, BSK6, BSK7, BSK8, BSL1, BSL2, BSU1, BTI2, BTS, BUBR1,
BXL1, bZIP16, bZIP19, bZIP2, BZIP27, bZIP3, bZIP4, bZIP44, bZIP5, bZIP52, BZIP53, bZIP58, bZIP7, bZIP70, BZIP9, BZO1, BZO2H3, BZR1, BZS1, c-NAD-MDH2, C/VIF1, C/VIF2, CA2, CAB2, CAD1,
CALS1, CAM4, CAM5, CAMBP25, CAND1, Cand1, CARA, CASP, CASP3, CASP5, CAT2, CAT8, CB5-B, CB5-C, CB5-E, CBF1, CBF4, CBL10, CBSX5, CBSX6, CCB1, CCH, CCMH, CCP2, CCP3,
CCR1, CCR2, CDC20.4, cdc2cAt, CDF1, CDF2, CDKB2;2, CDKD1;1, CDPK2, CDPK6, CDPK9, CDPMEK, CDS2, CDT1, CEF, CEL2, CEN2, CENP-C, CERK1, CESA6, CGLD27, CH1, CHI, CHIL, CHR11,
CHR38, CHX10, CHX12, CHX18, CHX21, CHX24, CHX3, CIB1, CIB5, CID10, CID12, CID4, CID7, CIL, CINV2, CIPK1, CIPK20, CIPK21, CIPK23, CIPK4, CIPK8, CK1, CKA1, CKA3, CKB4,
ckl5, ckl7, ckl8, CKS, CKX6, CKX7, CLA1, CLE16, CLE17, CLE18, CLE19, CLE22, CLE25, CLE41, CLE44, CLE45, CLE7, CLE9, CLL2, CLO4, CLPB2, CLT3, CML11, CML38, CMPG2,
CNGC1, CNGC14, CNGC15, CNGC8, CO, COB, COBL2, COBL7, COI1, COL2, COL9, COP1, COPT3, COR27, COR47, CP1, CP12-1, CP5, cpHsc70-2, CPI1, CPK1, CPK13, CPK17, CPK2, CPK25,
CPK33, Cpn60beta2, CPR1, CPSF160, cPT6, cPT9, CR4, CRC, CRCK2, CRD1, CRF1, CRF12, CRF4, CRF5, CRF6, CRK1, CRK14, CRK18, CRK19, CRK2, CRK27, CRK3, CRK39, CRLK1, CRLK2,
CRN, CRR2, CRR3, CRR4, CRR6, CRT1, CRY1, CRY2, CSD1, CSD2, CSDP1, CSLA01, CSLA02, CSLA10, CSLB03, CSLC04, CSLD2, CSLD6, CSLG2, CSN5A, CSP3, CSTF77, CSY2, CSY5, CTR1,
CUC1, CUL1, CUL2, CUL4, CVP2, CW9, CWINV2, cwINV6, CXE12, CXE17, CXE5, CYB-1, CYCA1;1, CYCA1;2, CYCA2;3, CYCA2;4, CYCA3;1, CYCA3;3, CYCA3;4, CYCB1;4, CYCB2;2, CYCB2;4, CYCB3;1, CYCD3;1, CYCD3;2,
CYCD3;3, CYCP3;2, CYCP4;1, CYCT1;1, CYP51G1, CYP702A8, CYP705A1, CYP705A12, CYP705A21, CYP705A25, CYP706A4, CYP706A6, CYP708A2, CYP709B1, CYP711A1, CYP714A2, CYP715A1, CYP71A13, CYP71A23, CYP71A25, CYP71B12, CYP71B19, CYP71B21, CYP71B30P, CYP71B36,
CYP71B5, CYP71B7, CYP722A1, CYP72A14, CYP72A7, CYP72C1, CYP735A2, CYP76C5, CYP77A4, CYP77B1, CYP78A8, CYP78A9, CYP79A3P, CYP79C2, CYP81D2, CYP81D4, CYP81D5, CYP81G1, CYP84A4, CYP86A4, CYP96A9, CYP98A9, CYS2, CYT1, CYTC-2,
CZF1, D27, D6PKL1, DA1, DABB1, DAC, DAG1, DAG2, DAR2, DAR3, DAR7, DAU2, DBP1, DCL1, DCL3, DDF1, DDI1, DEK1, DEL1, DEL2, DELTA-OAT, DELTA-VPE, DES1, DFC, DFD,
DFL1, DFO, DGK2, DGK6, DGL, DGR1, DGS1, DHDPS1, DHDPS2, DHS1, DIC2, DIN11, DIR1, DJ1A, DL1B, DL1C, DML1, DMP2, DMS11, DMT2, DOF2, DOR, DOT5, DPA4, DPB,
DPBF2, DPE1, DPMS3, DREB19, DREB2A, DREB2B, DRIP1, DRNL, DSEL, DTA2, DTA4, DUF 10, DUF2, DUF6, DUF8, DUF9, DUR, DWA2, DWF1, DXPS1, DXR, E12A11, E2F3, EB1a, EBF1,
EBF2, EBP, EBS, EBS3, EC1.2, EC1.4, ECA1, ECA2, ECA4, ECHIA, ECIP1, ECT1, ECT11, ECT2, ECT3, ECT5, ECT8, ECT9, EDA14, EDA18, EDA2, EDA21, EDA32, EDA34, EDA35,
EDA40, EDA9, EDE1, EDF3, EDL3, EDS16, EDS5, EEL, EFE, EFR, EFS, EGY1, EHB1, EHD1, EIF2 BETA, EIF4A-2, EIF4A1, eIF6A, eIFiso4G2, EIL3, EIN2, EIN3, EIN4, ELC-Like, ELF3,
ELF4, ELF4-L3, ELF8, ELIP2, ELO1, EMB1030, EMB1080, emb1129, emb1138, emb1379, emb1381, emb1427, emb1441, EMB1467, EMB1865, emb1997, emb2204, EMB2217, EMB2279, EMB2296, emb2394, EMB2719, emb2731, emb2738, emb2742,
emb2746, EMB2759, EMB2763, EMB2794, EMB2799, EMB3011, EMB3105, EMB3113, EMB3123, EMB3144, EML2, ENDO5, ENGase85B, ENODL10, ENODL14, ENODL15, ENODL16, ENODL19, ENODL4, ENODL9, ENT4, ENT6, EOL1, EOL2, EP3,
EPF1, EPS1, ERD10, ERD2, ERD4, ERD6, ERD7, ERF104, ERF13, ERF4, ERF7, ERF73, ERF8, ERF9, ERG28, ERH3, ERL2, ESC, ESL1, ESP1, ET2, ETFALPHA, ETO1, EXL2, EXL7,
EXO70D1, EXO70F1, EXO70G1, EXO70H4, EXO70H5, EXO84B, EXPA14, EXPA15, EXPA4, EXPA6, EXPA9, EXPB3, EXPB6, EXT12, EXT3, F8H, FAB1, FAB1D, FAC1, FAD2, FAF1, FAF2, FAF3, FAF4, FAP2,
FAS2, FBA4, FBH2, FBH4, FBP, FBP7, FBS4, FBW2, FC1, FD, FD3, FDH, FED A, Fes1A, Fh5, FH6, FH8, FHL, FIB2, FIM1, FIO1, FIP1, FKBP13, FKF1, FLA10,
FLA12, FLA13, FLA17, FLA8, FLC, FLD, FLS6, FMA, FMO, FMO GS-OX5, FOA1, FOLB3, FOLK, FQR1, FRA3, FRA8, FRD3, FRK1, FRS12, FRS4, FRUCT5, FTIP1, FTSH6, FUR1, FUT12,
FUT2, FWA, FZR2, G18E, G6PD1, G6PD2, GA2OX2, GA2OX4, GA3OX3, GAE1, GAE4, GAE6, GAI, GALS1, GALS2, GALT1, GAMT2, GAPA-2, GASA1, GASA3, GAT1_2.1, GATA1, GATA12, GATA14, GATA19,
GATA23, GATA27, GATA3, GATA5, GATA6, GATL10, GATL2, GATL3, GATL5, GAUT1, GAUT12, GAUT14, GBF6, GCP2, GDCH, GDU1, GDU2, GDU4, GDU6, GEX1, GF14 PHI, GGPS1, GGPS3, GGT1, GH3.17,
GH3.4, GH3.9, GH9A3, GH9B18, GH9B8, GH9C2, GH9C3, GHR1, GHS1, GID1A, GID1B, GID1C, GL3, GLC, GlcNAc1pUT1, GLIP3, GLIP4, GLIP7, GLK2, GLR1.3, GLR2.2, GLR2.4, GLR2.7, GLR2.9, GLR3.4,
GLR3.6, GLTP2, GLTP3, GLU1, GLU2, GLX1, GLX2-1, GLX2-5, GLYI8, GMI1, GMII, GNA1, GOA, GolS1, GolS4, GolS5, GONST4, GONST5, GOS12, GOX2, GPAT1, GPK1, GPP1, GPT1, GPX2,
GR-RBP3, GRF1, GRF2, GRF3, GRF5, GRF6, GRF9, GRI, GRP16, GRP23, GRP9, GRX480, GRXC1, GS2, GSH1, GSK1, GSL04, GSL05, GSL1, GSL11, GSL12, GSL8, GSO1, GSTF10, GSTL1,
GSTL3, GSTT2, GSTU10, GSTU13, GSTU16, GSTU22, GSTU23, GSTU25, GSTU26, GSTU3, GSTU4, GT13, GT2, GT72B1, GTA2, GTC2, GTE4, GTE6, GTL1, GulLO3, GulLO4, GulLO6, GUS1, GUS2, GUS3,
GUT1, GUT15, GUT2, HA11, HA3, HA6, HAB1, HAC5, HAE, HAM1, HAM4, HAT1, HAT14, HAT2, HAT3, HB-2, HB-7, HB1, HB17, HB2, HB20, HB22, HB23, HB24, HB25,
HB30, HB32, HB33, HB34, HBP1, HCA2, HCF106, HCF109, HCF164, HCHIB, HCS1, HCT, HD2C, HDA9, HDG1, HDG10, HDG12, HDG2, HDG4, HDG8, HEB1, HEMA3, HEMG2, HERK1, HGO,
HHP1, HIPP20, HIPP27, HIR2, HIS4, HISN6B, HIT3, HK1, HKT1, HL, HLL, HLS1, HMA5, HMG2, HMGB6, HMGS, HO4, HOL1, HOL3, HON5, Hop1, Hop3, HRB1, HS1, HSA32,
HSD2, HSF1, HSF4, HSFA2, HSFB4, HSL1, HSL2, HSP1, HSP60, HSP70, Hsp70-2, HSP91, HSPRO2, HTA11, HTA12, HTA2, HTA6, HTB2, HUA1, HVA22A, HVA22B, HVA22D, HVA22F, HVA22H, HWS,
HXK3, HY2, HYL1, HYR1, IAA15, IAA16, IAA18, IAA2, IAA29, IAGLU, IAMT1, IAR4, IBR3, IBR5, ICDH, ICK1, ICK3, ICK6, ICU2, IDD1, IDD11, IDD14, IDD16, IDD2, IDD4,
IDD7, IDH-III, IDH-IV, IDH-VI, IDH2, IDL1, IDL4, IDN2, IIL1, IKU1, ILL3, ILP1, ILR1, IMPA-5, IMPA-6, IMPA-7, INT1, IP5PII, IPP1, IPS1, IPT1, IQD12, IQD13, IQD14, iqd15,
IQD16, iqd2, IQD23, IQD25, IQD26, IQD28, IQD29, IQD31, iqd32, iqd33, Iqd4, IQD5, IRE1A, IREG1, IRT1, IRT2, IRT3, IRX15-L, ISU1, ITN1, ITPK4, J2, J20, J8, JAL23,
JAL34, JAX1, JAZ10, JAZ11, JAZ3, JAZ5, JAZ7, JMJ18, KAC2, KAN2, KAN3, KAT1, KCO2, KCO3, KCS10, KCS19, KCS21, KCS5, KCS9, KEA1, KIN11, Kin3, KINESIN-13A, KIS, KLCR2,
KNAT3, KNAT4, KNAT5, KNAT7, KNU, KP1, KPL, KT1, KT5, KTI1, KU80, KUF1, KUOX1, KUP11, KUP6, KUP9, LAC1, LAC8, LACS3, LACS9, LAG13, LARP1a, LAS, LAX1, LAX3,
LBA1, LBD10, LBD15, LBD39, LBD4, LBO1, LCBK1, LCBK2, LCR, LCR15, LCR16, LCR17, LCR21, LCR23, LCR24, LCR27, LCR29, LCR3, LCR30, LCR31, LCR33, LCR34, LCR39, LCR40, LCR41,
LCR42, LCR47, LCR48, LCR49, LCR54, LCR57, LCR59, LCR62, LCR66, LCR68, LCR69, LCR7, LCR81, LCR82, LCR84, LD, LDA, LDL3, LEC2, LECRKA4.2, LEP, LETM1, LEW1, LGO, LGT8,
LHCA4, LHCB2.1, LHW, LINC1, LINC2, LINC3, LIP1, LNG1, LOG2, LOG3, LOG4, LOG5, LOJ, LOL1, LOL2, LOX3, LOX4, LP1, LPP2, LPP3, LPP4, LPPbeta, LPPepsilon1, LPPepsilon2, LPR1,
LPR2, LpxB, LpxD2, LrgB, LRL1, LRL2, LSH1, LSH2, LSM3B, LST8-2, LSU2, LSU4, LTI30, LTI78, LUG, LUH, LUL3, LUL4, LUP1, LYK3, MAC3A, MAF1, MAKR3, MAKR5, MAN1,
MAP2B, MAP65-1, MAP65-5, MAP65-7, MAP65-9, MAP70-2, MAP70-5, MAPKKK16, MAPKKK17, MAPKKK5, MAPKKK6, MAPKKK7, MAPKKK9, MAPR2, MAPR4, MAT3, MAX2, MBD13, MBD5, MBD9, MBF1A, MBP1, MC6, MC8, MC9,
MCA1, MCM5, MDAR4, MDAR6, MED19A, MEE11, MEE13, MEE21, MEE32, MEE40, MEE44, MEE45, MEE47, MEE55, MEE62, MEE65, MEE66, MEE9, MEF21, MEF29, MEF3, MEKK1, MEO, MES10, MES11,
MES15, MES16, MES18, MES3, MES5, MES7, MET18, MFDX2, MFP2, MGH3, MIF2, MIOX5, MIR156e, MIR157a, MIR158b, MIR159a, MIR159b, MIR160b, MIR160c, MIR162b, MIR166b, MIR166d, MIR166e, MIR166f, MIR167c,
MIR168a, MIR169e, MIR169l, MIR169n, MIR172d, MIR2111b, MIR319a, MIR390b, MIR393b, MIR394b, MIR395d, MIR395e, MIR395f, MIR397a, MIR398a, MIR399a, MIR399b, MIR399c, MIR407, MIR414, MIR417, MIR418, MIR776, MIR822, MIR824,
MIR830, MIR831, MIR837, MIR839, MIR849, MIR862, MIR866, MIR867, MIRO1, MKK3, MKK4, MKK5, MKK6, MKK7, MKS1, ML1, ML2, MLO10, MLO12, MLO2, MLO6, MLP165, MLP168, MLP328, MLP423,
MMD1, MMT, MNS1, MNS2, MNS3, MOB1-like, MOD1, MOL1, MORF3, MORF9, MOS11, MOT1, MP, MPC, MPK1, MPK14, MPK20, MRL7, MRLK, MS1, MS5, MSBP1, MSD1, mSFC1, MSH1,
MSH5, MSI1, MSL10, MSL5, MSL6, MSL9, MSP2, MSR1, MSRB6, MSS3, MST1, MT2A, MT2B, MTA, MTHFR1, mtLPD2, MTM1, MTM2, MTO1, MTO2, MTO3, MUB1, MUB4, MUM2, MUR4,
MYA1, MYB0, MYB100, MYB101, MYB102, MYB104, MYB107, MYB111, MYB113, MYB115, MYB118, MYB119, MYB13, MYB14, MYB16, MYB20, MYB22, MYB29, MYB3, MYB33, MYB36, MYB37, MYB3R-3, MYB3R2, MYB47,
MYB49, MYB5, MYB50, MYB55, MYB58, MYB59, MYB6, MYB60, MYB61, MYB62, MYB68, MYB69, MYB7, MYB73, MYB79, MYB80, MYB84, MYB85, MYB86, MYB92, MYB96, MYB99, MYBC1, MYC4, MYR1,
NAC004, NAC005, NAC014, NAC028, NAC032, NAC036, NAC044, NAC047, NAC049, NAC050, NAC052, NAC053, NAC057, NAC062, NAC064, NAC073, NAC077, NAC080, NAC083, NAC085, NAC088, NAC090, NAC096, NAC097, NAC099,
NAC100, NAC101, NAC103, NAC2, NAC3, NAC6, NADK1, NADP-ME2, NADP-ME3, NADP-ME4, NAGS2, NAI1, NAI2, NANA, NAP, NAP1;1, NAPRT1, NAS4, NAT7, NAT8, NCBP, NCLPP7, NdhL, NdhN, NdhS,
NDL1, NDL2, NDPK2, NEK2, NEK4, NEK5, Nek7, NET1A, NET1B, NET1C, NET1D, NET2D, NET4A, NF-YA2, NF-YA3, NF-YA5, NF-YA6, NF-YA9, NF-YB11, NF-YB2, NF-YB8, NF-YC11, NF-YC3, NF-YC5, NF-YC6,
NF-YC7, NF-YC8, NF-YC9, NFU1, NFU3, NG1, NGA1, NGA4, NHL12, NHL25, NIK1, NIK3, NIMIN-2, NIP2;1, NIP3;1, NIP4;2, NKS1, NLP7, nMAT1, NMD3, NodGS, NOI, NOL, NP1, NP3,
nPAP, NPC2, NPG1, NPGR2, NPH3, NPH4, NPQ6, NPU, NPX1, NPY2, NPY3, NPY4, NRAMP1, NRAMP2, NRAMP3, NRB4, NRP1, NRPB1, NRPB3, NRPB6A, NRPC2, NRPD1A, NRPD2A, NRPD2B, NRPD4,
NRS/ER, NRT1.8, NRT1.9, NRT2.3, NSP1, NST-K1, NST1, NTL, NTL9, NTMC2T6.1, NTMC2T6.2, NTRA, NTRB, NTT1, NUDT17, NUDT18, NUDT5, NUDT8, NUDX15, NUDX25, NUDX27, NUP1, OBF5, OBP1, OBP2,
OBP3, OCT1, OCT5, OFP1, OFP12, OFP14, OFP16, OFP17, OFP18, OFP2, OFP5, OLEO3, OMT1, OPS, OPT2, OPT3, OPT5, ORC3, ORP1A, ORP4A, ORP4C, ORTHL, OTP43, OTP51, OTP86,
OVA1, OVA2, OXS2, OXS3, PAA1, PAB1, PAC1, PAD3, PAG1, PAH1, PAL3, PAO2, PAO4, PAP1, PAP13, PAP15, PAP17, PAP18, PAP19, PAP2, PAP20, PAP22, PAP25, PAP29, PAPS3,
PARG2, PARP1, PARP2, PATL1, PATL2, PBB2, PBC2, PBE1, PBL1, PBP1, PBRP, PC-MYB1, PCR11, PCS1, PD1, PDCB1, PDCB3, PDCB4, PDE135, PDE340, PDE345, PDF2.1, PDF2.5, PDIL1-4, PDIL1-5,
PDLP1, PDLP7, PDV1, PEI1, PEN1, PEPC1, PERK1, PERK3, PERK8, PEX22, PFA-DSP1, PFA-DSP2, PFK5, PFK6, PFN2, PG1, PG2, PGA4, PGDH, PGGT-I, PGIP1, PGK1, PGL5, PGP10, PGR3,
PGR7, PGSIP1, PGSIP3, PHB, PHB3, PHB7, PHIP1, Phox1, PHP, PHR1, PHT1;2, PHT1;3, PHT1;5, PHT3;3, PHT4;2, PHV, PHYB, PHYE, PHYLLO, PI, PID, PID2, PIF3, PIF7, PIL2,
PIMT1, PIN3, PIN4, PIN6, PIP1;4, PIP1;5, PIP1B, PIP1C, PIP2A, PIP5K2, PIP5K4, PIP5K9, PIR121, PK1B, PKR2, PKT3, PLA-I{gamma}1, PLA2-ALPHA, PLA2-DELTA, PLC1, PLDALPHA3, PLDDELTA, PLDGAMMA1, PLDP2, PLIM2b,
PLL1, PLL4, PLP3a, PLP6, PLR1, PLT2, PMAT1, PMD2, PME3, PME31, PMI15, PMR5, PNP-A, PnsB1, PnsB2, Pnsl5, POL, POLD4, POLGAMMA1, POLGAMMA2, POR C, PP2-A1, PP2-A10, PP2-A13, PP2-A2,
PP2-B1, PP2-B12, PP2-B14, PP2-B5, PP2-B7, PP2C52, PP2CA, PPa2, PPAN, PPC1, PPC3, PPL1, pPLAIIIbeta, PPX2, PRA1.F4, PRA1.G2, PRA1.H, PRAF1, PRE5, PRF1, PRK4, PRK5, PRL1, PRMT6, PROPEP4,
PROT2, ProT3, PRP4, PRR3, PRR9, PRSL1, Prx37, PRXQ, PSAG, PSBQA, PSD, PSD3, PSK1, PSK4, PSK5, PSK6, PSKR2, PSY1R, PTAC18, PTAC7, PTF1, PTI1-4, PTL, PTR1, PTR6,
PUB13, PUB17, PUB22, PUB23, PUB29, PUB4, PUB43, PUM1, PUM10, PUM11, PUM13, PUM17, PUM18, PUM19, PUM20, PUM4, PUM5, PUM7, PUM8, PUP2, PUP5, PUX1, PUX2, PUX3, PUX4,
PWD, PWP2, PXMT1, PXY, PYD1, PYL11, PYL13, PYL4, PYR1, PYRB, QC, QRT2, QRT3, QS, QUL2, RAB1A, RAB7A, RABA1b, RABA1c, RABA1d, RABA1f, RABA1i, RABA4C, RABG3B, RABG3d,
RABH1d, RAC10, RAC2, RAC6, RAD23D, RAD4, RAD9, RALFL13, RALFL28, RALFL3, RALFL33, RanBPM, RAP2.2, RAP2.4, RAP2.7, RAX2, RBL14, RBL15, RBL2, RBL4, RBP1, RBP45B, RBP47C, RCAR1, RCE1,
RCF3, RCI2A, RCY1, RD21B, RD26, RDUF2, REM22, REV, REV1, REV3, RGE1, RGF2, RGF5, RGF7, RGF8, RGL2, RGLG2, RGP2, RGXT1, RGXT3, RHA2A, RHA2B, RHA3B, RHB1A, RHD1,
RHD3, RHF2A, RHM3, RHS17, RHS19, RIBA3, RIC10, RIC7, RIN2, RIN4, RING, RIP1, RIP4, RK3, RKD1, RKP, RLK4, RLP1, RLP24, RLP29, RLP31, RLP38, RLP46, RLP56, RMA2,
RMR1, RNS3, ROC5, ROC7, ROD1, ROP9, ROPGEF10, ROPGEF11, ROPGEF13, ROPGEF2, ROPGEF5, ROPGEF8, ROPGEF9, ROS4, ROXY1, RPAC43, RPB5E, RPK1, RPK2, RPL, RPL12-B, RPL18, RPL9, RPN10, RPS14,
RPS17, RPS2, RPS4, RPS5B, RPS6, RPT2, RPT5A, RPT5B, RPT6A, RR12, RR16, RR2, RR22, RRP41, RRP41L, RRS1, RS2Z33, RSH2, RSL4, RSR4, RSZ22, RTFL17, RTFL18, RTFL19, RTFL2,
RTFL21, RTFL3, RTFL5, RTFL7, RTL1, RTNLB3, RTV1, RUL1, RUP1, RUS3, RUXF, RVE1, SAC51, SAD1, SAG21, SAM-2, SAM1, SAMTL, SAP130a, SAP18, SAP7, SAR1, SARD1, SARK, SAUR36,
SBE2.2, SBT4.12, SC3, SCAB1, SCAR2, SCL3, SCO3, scpl1, scpl10, scpl14, SCPL15, SCPL19, scpl20, scpl28, SCPL32, SCPL45, scpl47, scpl50, SCPL7, SCR, SCRL20, SCRL21, SCRL7, SCRL9, SD1-29,
SD2-5, SDF2, SDG14, SDG21, SDG29, SDG37, SDH4, SDH8, SDP6, SDR1, SDR5, SDS, SDT, SE, SEC8, SEH, SEOR1, SEP2, SERK1, SERK2, SERK5, SETH3, SETH6, SEU, SEX1,
SFC, SFH3, SFP1, SFR2, SFR6, SGR5, SGR9, SHA, SHB, SHB1, SHM7, SHN1, SHP1, SHP2, SHV3, SHW1, SIAR1, SIG2, SIGC, SIGE, SIM, SINAT2, SIP2;1, SIP4, SK 11,
SK1, SK14, SK16, SK20, SK3, SK4, SK41, SK8, SK9, SKIP2, SKIP5, SKOR, SKS1, sks17, sks18, sks4, SKS6, SKU5, SLAH1, SLAH2, SLD2, SLK1, SMO2-2, SMP2, SNAP29,
SNAP33, SNC4, SNF4, SNM1, SNOR95, SNRK2.2, SOB3, SOG1, SOL1, SON1, SOS3, SP1L2, SP1L4, SPA1, SPA4, SPC98, SPDS1, SPDS2, SPH1, SPK1, SPL, SPL10, SPL12, SPL15, SPL4,
SPL5, SPP1, SPP2, SPPL3, SPS1, SPS2F, SPS3F, SPX1, SPX2, SPX3, SQS1, SR, SR34b, SRF6, SRF7, SRG1, SRP3, SRS3, SRS5, SS3, SSI2, SSL3, SSP4b, ST2B, STK,
STM, STN1, STP4, STP6, STT3A, SUA, SUB1, SUC5, SUF4, SULTR1;3, SULTR2;1, SULTR3;4, SULTR4;1, SUMO1, SUMO3, SUMO5, SUP, SUR1, SURF1, SUS1, SUS6, SUT2, SUT4, SUVH1, SUVH3,
SUVH5, SUVH9, SUVR2, SUVR4, SVB, SVL1, SWC2, SWEET12, SWEET13, SWEET3, SWEET4, SWEET7, SWEET8, SWEET9, SWEETIE, SWI3A, SWN, SYD, SYP112, SYP122, SYP21, SYP23, SYP31, SYP42, SYP72,
SYP73, SYTB, SYTD, TAF2, TAF4B, TAP38, TAPX, TAS1A, TAS1B, TAS1C, TAS3b, TASIR-ARF, TAT3, TBL1, TBL11, TBL14, TBL22, TBL26, TBL28, TBL32, TBL35, TBL36, TBL42, TBL43, TBL6,
TBP2, TCH2, TCH4, TCP1, TCP14, TCP20, TCP24, TCP3, TCP4, TCP8, TCP9, TCX2, TDR1, TED3, TED4, TES, TET12, TET14, TET5, TET6, TFIIB, TFL1, TFL2, TGA9, TGG1,
TH8, THE1, THO1, THX, THY-1, TIC110, Tic20-IV, Tic20-V, TIC21, Tic22-III, Tic32-IVa, TIC55-II, TIFY8, TIM17-2, TIM44-2, TIM50, TIM8, TIR1, TK1a, TK1b, TKI1, TKPR2, TLP-3, TLP1, TLP10,
TLP3, TLP9, TMK1, TMKL1, TMN6, TMT1, TMT2, TOC120, TOC132, TOC34, TOC64-V, TOC75-IV, TOE2, TOM20-3, TOM22-V, TOP1ALPHA, TOPP5, TOPP6, TOPP9, TOR, TPLATE, TPPE, TPPH, TPR12, TPR16,
TPR2, TPS2, TPS4, TPS5, TPS7, TRB2, TRE1, TRFL10, TRFL5, TRFL6, TRFL7, TRIP-1, TRM11, TRM12, TRM13, TRM14, TRM15, TRM21, TRM22, TRM24, TRM26, TRM28, TRM31, TRM7, TRN1,
TRN2, TRP1, TRXF1, TRZ1, TSA1, TSL, TT12, TT16, TT7, TUA1, TUA6, TUB9, TUBG1, Tudor2, TY1, U2.2, U2.4, U3B, U60.1F, UAP56a, UBA1, UBC14, UBC22, UBC29, UBC30,
UBC31, UBC35, UBC36, UBC6, UBL5, UBP1, UBP13, UBP15, UBP16, UBP18, UBP19, UBP1A, UBP20, UBP21, UBP22, UBP23, UBQ1, UBQ10, UBQ3, UBQ9, UCC2, UCC3, UCL1, UCP5, UDG4,
UFO, UGD3, UGE1, UGE2, UGE3, UGP1, UGT71B1, UGT71B5, UGT71C3, UGT72E2, UGT73B2, UGT73B3, UGT74D1, UGT74F1, UGT75B1, UGT76B1, UGT78D3, UGT84B1, UGT85A1, UGT89B1, UMAMIT12, UMAMIT17, UMAMIT20, UMAMIT23, UMAMIT24,
UMAMIT31, UMAMIT40, UMAMIT41, UMAMIT45, UMAMIT8, UNE12, UNE15, UNE9, UPL4, UPS1, URH1, URO, UTR2, UVH6, UVR3, UXS6, VAG2, VAL3, VAM3, VAMP711, VAMP713, VAMP721, VAMP723, VAMP725, VAMP727,
VAP27-2, VAR1, VAT1, VCL1, VDAC1, VDAC2, VDD, VEL1, VEL3, VGDH1, VGDH2, VHA-A2, VHA-A3, VIIIA, VIM5, VIP4, VLN2, VLN4, VOZ1, VPS15, VPS22, VPS28-1, VPS34, VPS35C, VPS46.1,
VPS46.2, VPS60.1, VTE5, WAVE2, WCRKC1, WHY3, WIH1, WIP1, WIP3, WNK1, WNK5, WOX13, WOX14, WOX2, WOX4, WOX7, WOX8, WPP1, WPP3, WR3, WRKY15, WRKY17, WRKY18, WRKY2, WRKY20,
WRKY21, WRKY25, WRKY27, WRKY28, WRKY29, WRKY30, WRKY32, WRKY39, WRKY4, WRKY41, WRKY47, WRKY48, WRKY51, WRKY59, WRKY62, WRKY65, WRKY66, WRKY70, WRKY74, WRKY8, WVD2, XBAT32, XBAT34, XBCP3, XCP1,
XCP2, XGD1, XIF, XIG, XIK, XIP1, XLG2, XPB1, XPO1A, XPO1B, XRI1, XTH10, XTH11, XTH14, XTH28, XTH32, XTH4, XTH8, XTH9, XYL4, XYLT, XYP2, YAB2, YSL2, YSL3,
YSL4, YSL5, YSL8, YUC9, ZAC, ZAT, ZAT11, ZCF61, ZFN1, ZFN3, ZFP7, ZFP8, ZIF1, ZIFL1, ZIFL2, ZIGA4, ZIP1, ZIP6, ZML2, ZPR1, ZPR2

Regulon: dof24 binding targets
Family: C2C2dof
GEO sample: GSM1925199
